# amino-acid betaine transmembrane transporter activity

Organism: Sus scrofa
Source: Gene Ontology annotations
Aspect: molecular function
Evidence codes: IEA electronic annotation

Enables the transfer of betaine from one side of a membrane to the other. Betaine is the N-trimethyl derivative of an amino acid.

Genes annotated directly (3):
- SLC22A4 (solute carrier family 22 member 4): enables, IEA
- SLC22A5 (solute carrier family 22 member 5): enables, IEA
- SLC22A15 (solute carrier family 22 member 15): enables, IEA

Identifier: GO:0015199
Synonyms: betaine transmembrane transporter activity
Parent terms: is a quaternary ammonium group transmembrane transporter activity; is a modified amino acid transmembrane transporter activity
